# peptidyl-glutamate ADP-deribosylation

Organism: Gallus gallus
Source: Gene Ontology annotations
Aspect: biological process
Evidence codes: IEA electronic annotation

The removal of ADP-ribose from ADP-ribosylglutamate.

Genes annotated directly (1):
- OARD1 (O-acyl-ADP-ribose deacylase 1): involved in, IEA

Identifier: GO:0140291
Parent terms: is a protein de-ADP-ribosylation
